Organism: Xenopus tropicalis
Source: Xenbase phenotype annotations

Genes whose perturbation gives this phenotype (1):
- acbd6 (acyl-CoA binding domain containing 6): CRISPR PMID:37951597

Phenotype: abnormal anterior-posterior axis, curved lateral
Any abnormal anterior-posterior axis that is curved laterally.
Identifier: XPO:0131424
Synonyms: curved lateral anterior-posterior axis
